GO term: protein binding (part 5 of 22)
Species: Mus musculus
Database: Gene Ontology annotations
Description: Binding to a protein.
Identifier: GO:0005515
Synonyms: protein amino acid binding
Parent terms: is a binding
Child terms with annotated genes: SNARE binding (113); opsonin binding (22); complement binding (26); farnesylated protein binding (1); G-protein alpha-subunit binding (43); fibronectin binding (40); p53 binding (76); opsin binding (5); dystroglycan binding (14); signaling receptor binding (1476); calmodulin binding (125); lamin binding (18); profilin binding (12); beta-catenin binding (115); cytoskeletal protein binding (1001); transcription factor binding (654); Wnt-protein binding (30); growth factor binding (144); enzyme binding (2388); protein domain specific binding (804); cytokine binding (146); clathrin binding (51); cyclin binding (35); hemoglobin binding (10); GTP-dependent protein binding (27); beta-2-microglobulin binding (26); kininogen binding (4); heat shock protein binding (155); translation initiation factor binding (38); G-protein beta-subunit binding (26); G-protein gamma-subunit binding (3); haptoglobin binding (4); ubiquitin-like protein binding (115); copper-dependent protein binding (3); GTPase activating protein binding (21); apolipoprotein binding (18); very-low-density lipoprotein particle binding (5); inhibin binding (5); nodal binding (5); co-receptor binding (12); histone binding (163); identical protein binding (2563); X11-like protein binding (1); ATP-dependent protein binding (12); laminin binding (32); proteoglycan binding (53); angiostatin binding (4); phosphatidylinositol 3-kinase binding (43); insulin binding (5); insulin receptor substrate binding (15); transmembrane transporter binding (179); S100 protein binding (14); bone sialoprotein binding (1); alpha-catenin binding (12); gamma-catenin binding (14); dynein light chain binding (12); dynein heavy chain binding (15); dynein intermediate chain binding (40); TRAIL binding (3); SMAD binding (87)
Aspect: molecular function
Further genes annotated only to more specific terms: 3836
Evidence codes: IDA direct assay; IGI genetic interaction; IMP mutant phenotype; IPI physical interaction; ISS sequence or structural similarity

Genes annotated directly, continued:
- Clock: enables, IPI with Cry1 PMID:14701732; IPI with Cry2 PMID:14701732; IPI with PR:P45481 (has input PR:P45481) PMID:16606840; IPI with Bmal1 (occurs in nucleus) PMID:16606840; 77 more
- Clpp (caseinolytic mitochondrial matrix peptidase proteolytic subunit): enables, IPI with Clpx (has input Clpx) PMID:10347188
- Clpx: enables, IPI with Clpp (has input Clpp) PMID:10347188
- Clstn1: enables, IPI with Klc1 PMID:17332754; IPI with App PMID:30902970
- Clstn3: enables, IPI with Nrxn1 (has input Nrxn1) PMID:24094106; IPI with App PMID:30902970
- Cltc: enables, IPI with Dnm1 (occurs in retina; has input Dnm1) PMID:23746204; IPI with Gpr107 (has input Gpr107) PMID:24849652; IPI with UniProtKB:Q01968 PMID:25107275; IPI with UniProtKB:Q15637 PMID:26420826
- Cltrn: enables, IPI with Slc6a20b (occurs in metanephros; has input Slc6a20b) PMID:17167413; IPI with Slc6a18 (occurs in metanephros; has input Slc6a18) PMID:17167413; IPI with Slc6a19 (occurs in metanephros; has input Slc6a19) PMID:17167413; IPI with Slc6a20b PMID:17167413
- Clu: enables, IPI with Xrcc6 PMID:12551933; IPI with Rabl2 (occurs in testis; has input Rabl2) PMID:23055941
- Cmtm2a: enables, IPI with Ar (has input Ar) PMID:14576337; IPI with Hdac4 (has input Hdac4) PMID:14576337
- Cmtm3: enables, IPI with Btk (occurs in B cell; has input Btk) PMID:15196959; IPI with Mapk1 (occurs in B cell; has input Mapk1) PMID:15196959; IPI with Blnk (occurs in B cell; has input Blnk) PMID:15196959
- Cmtm4: enables, IPI with Il17rc PMID:36271145
- Cmya5: enables, IPI with Dtnbp1 (has input Dtnbp1) PMID:14688250; IPI with Dtnbp1 PMID:14688250; IPI with Actn2 (has input Actn2) PMID:16407236; IPI with Dmd (has input Dmd) PMID:18252718; 2 more
- Cnga3: enables, IPI with Cngb3 (has input Cngb3) PMID:10662822
- Cngb3: enables, IPI with Cnga3 (has input Cnga3) PMID:10662822
- Cnih2: enables, IPI with Gria1, UniProtKB:P23819, Dlg4, UniProtKB:Q8VHW2 PMID:33981040
- Cnksr2: enables, IPI with Dlgap1 (occurs in postsynaptic density) PMID:28671696
- Cnn3: enables, IPI with Lcp1 (has input Lcp1) PMID:11591653
- Cnot1: enables, IPI with Cnot6l (has input Cnot6l) PMID:17452450; IPI with Nanos2 PMID:20133598; IPI with Bicc1 PMID:34210974
- Cnot3: enables, IPI with Cnot6l (has input Cnot6l) PMID:17452450; IPI with Nanos2 PMID:20133598; IPI with Bicc1 PMID:34210974
- Cnot6l: enables, IPI with Cnot1 (has input Cnot1) PMID:17452450; IPI with Cnot3 (has input Cnot3) PMID:17452450; IPI with Chaf1b (has input Chaf1b) PMID:17452450; IPI with Cnot9 (has input Cnot9) PMID:17452450; 4 more
- Cnot7 (CCR4-NOT transcription complex, subunit 7): enables, IPI with Cnot6l PMID:17452450; IPI with UniProtKB:P78543 PMID:18337750; IPI with Btg2 PMID:18337750; IPI with Noct (has input Noct) PMID:18625844; 11 more
- Cnot8: enables, IPI with Btg2 PMID:20211142; IPI with Btg4 PMID:27065194
- Cnot9: enables, IPI with Cnot6l (has input Cnot6l) PMID:17452450; IPI with Nanos2 PMID:20133598
- Cnpy2: enables, IPI with UniProtKB:P11021 PMID:28869608; IPI with Eif2ak3 PMID:28869608
- Cnst: enables, IPI with UniProtKB:P21994 PMID:19864490; IPI with Gga2 PMID:19864490; IPI with Gga1 PMID:19864490
- Cntd1 (cyclin N-terminal domain containing 1): enables, IPI with Cdc34, Rfc3, Rfc4 PMID:32640224
- Cntfr: enables, IPI with Ctf2 (has input Ctf2) PMID:15051883
- Cntln: enables, IPI with Sun5, Pmfbp1 PMID:34389728; IPI with Pmfbp1 PMID:34389728
- Cntn1: enables, IPI with Ptprz1 (has input Ptprz1) PMID:12700241; IPI with Cd24a (has input Cd24a) PMID:19458237
- Cntn2: enables, IPI with PR:P11627 (has input PR:P11627) PMID:18550718; IPI with App (has input App) PMID:19029034; IPI with Cd24a (has input Cd24a) PMID:19458237; IPI with Kcna2 (occurs in glial cell; has input Kcna2) PMID:20962216; 2 more
- Cntn6: enables, IPI with Chl1 PMID:18046458; IPI with Enho (has input Enho) PMID:25074942
- Cntnap1: enables, IPI with Epb41l3 (occurs in spinal cord) PMID:21632923
- Cntnap2: enables, IPI with Cntn2 (occurs in neuron; has input Cntn2) PMID:20962216; IPI with Kcna2 (occurs in spinal cord) PMID:21632923; IPI with UniProtKB:O88910 PMID:25707359; IPI with Kcna1 PMID:25707359; 19 more
- Cntnap4: enables, IPI with Cask (has input Cask) PMID:12093160; IPI with Lnx2 (has input Lnx2) PMID:25279559
- Cobl: enables, IPI with UniProtKB:Q9Z0W5 PMID:17956734; IPI with UniProtKB:Q5I2Z0 PMID:21725280; IPI with UniProtKB:Q9QY17 PMID:21725280; IPI with UniProtKB:Q9Z0W5 PMID:21725280; 1 more
- Coch (cochlin): enables, IPI with Adamts4 (has input Adamts4) PMID:23684986
- Coil: enables, IPI with Nolc1 (has input Nolc1) PMID:11470819; IPI with PR:Q5SU73 (has input PR:Q5SU73) PMID:11470819; IPI with Hmbox1 (part of telomerase activity; part of telomere maintenance via telomerase) PMID:23685356
- Col15a1: enables, IPI with Efemp2 PMID:17324935
- Col17a1: enables, IPI with UniProtKB:P08246 PMID:21979170
- Col18a1: enables, IPI with Efemp2 PMID:17324935
- Col1a1: enables, IPI with Tgfb1 (has input Tgfb1) PMID:17018525; IPI with Bmp2 (has input Bmp2) PMID:17018525; IPI with Col1a1 (has input Col1a1) PMID:7629088; IPI with Col1a2 (has input Col1a2) PMID:7629088; 1 more
- Col1a2: enables, IPI with Col1a1 PMID:7629088; IPI with Col1a1 (has input Col1a1) PMID:9213002
- Col26a1 (collagen, type XXVI, alpha 1): enables, IPI with Emid1 (has input Emid1) PMID:12221002; IPI with Col26a1 (has input Col26a1) PMID:12221002
- Col5a1 (collagen, type V, alpha 1): enables, IPI with Ush2a (has input Ush2a) PMID:14676276
- Col6a1: enables, IPI with Vwa1 PMID:23300779; IPI with Col6a1 PMID:24357721
- Colq: enables, IPI with Ache (has input Ache) PMID:20053883; IPI with Musk (has input Musk) PMID:20053883
- Commd1: enables, IPI with Hif1a (has input Hif1a) PMID:17371845
- Comp: enables, IPI with UniProtKB:P58397 PMID:16611630; IPI with Grn (has input Grn) PMID:17307734; IPI with Ecm1 (has input Ecm1) PMID:20138147
- Cop1: enables, IPI with Trib3 PMID:16794074; IPI with Crtc2 PMID:17805301
- Copa: enables, IPI with Smn1 (has input Smn1) PMID:21300694; IPI with UniProtKB:O14893 PMID:21300694; IPI with UniProtKB:P48444 PMID:21300694; IPI with UniProtKB:Q16637 PMID:21300694; 2 more
- Cope: enables, IPI with Smn1 (has input Smn1) PMID:21300694
- Coprs: enables, IPI with Prmt5 PMID:22193545
- Cops2: enables, IPI with Nif3l1 PMID:12522100; IPI with Cops8 (has input Cops8) PMID:9707402; IPI with Cops5 (has input Cops5) PMID:9707402; IPI with Cops3 (has input Cops3) PMID:9707402; 3 more
- Cops3: enables, IPI with Cops5 (has input Cops5) PMID:9707402; IPI with Cops4 (has input Cops4) PMID:9707402; IPI with Cops6 (has input Cops6) PMID:9707402; IPI with Cops2 (has input Cops2) PMID:9707402; 2 more
- Cops4: enables, IPI with Stat2 PMID:15102471; IPI with Cops5 (has input Cops5) PMID:9707402; IPI with Cops3 (has input Cops3) PMID:9707402; IPI with Cops6 (has input Cops6) PMID:9707402; 3 more
- Cops5: enables, IPI with Spag6l (has input Spag6l) PMID:31146259; IPI with Cops3 (has input Cops3) PMID:9707402; IPI with Cops4 (has input Cops4) PMID:9707402; IPI with Cops6 (has input Cops6) PMID:9707402; 3 more
- Cops6: enables, IPI with Cops5 (has input Cops5) PMID:9707402; IPI with Cops3 (has input Cops3) PMID:9707402; IPI with Cops4 (has input Cops4) PMID:9707402; IPI with Cops2 (has input Cops2) PMID:9707402; 2 more
- Cops8: enables, IPI with Cops5 (has input Cops5) PMID:9707402; IPI with Cops3 (has input Cops3) PMID:9707402; IPI with Cops4 (has input Cops4) PMID:9707402; IPI with Cops6 (has input Cops6) PMID:9707402; 2 more
- Coro1a: enables, IPI with Arpc2 (has input Arpc2) PMID:18836449; IPI with Ntrk1 (has input Ntrk1) PMID:24270184; IPI with UniProtKB:P63092 PMID:26823173
- Coro1b: enables, IPI with Arpc2 (has input Arpc2) PMID:18836449
- Coro1c: enables, IPI with Rab44 PMID:35743062
- Cotl1: enables, IPI with UniProtKB:P09917 PMID:11785969
- Cox11: enables, IPI with Ranbp2 (has input Ranbp2) PMID:17069463
- Cox4i1: enables, IPI with Phb2 PMID:20959514; IPI with Flvcr2 PMID:32973183; IPI with UniProtKB:Q8C262 PMID:37195149
- Cox5a: enables, IPI with Rab5if PMID:31536960
- Cox7c: enables, IPI with Rab5if PMID:31536960
- Coxfa4: enables, IPI with Rab5if PMID:31536960; IPI with Flvcr2 PMID:32973183
- Cpap: enables, IPI with Stat5a (has input Stat5a) PMID:12198240
- Cpe: enables, IPI with Pomc (has input Pomc) PMID:16219686; IPI with Scg3 (has input Scg3) PMID:16219686
- Cpeb1: enables, IPI with App (has input App) PMID:16314516; IPI with Aplp1 (has input Aplp1) PMID:16314516; IPI with Aplp2 (has input Aplp2) PMID:16314516; IPI with Tent2 (has input Tent2) PMID:17927953; 2 more
- Cpeb2 (cytoplasmic polyadenylation element binding protein 2): enables, IPI with Tent2 (has input Tent2) PMID:17927953; IPI with Eef2 (has input Eef2) PMID:22157746
- Cpeb3: enables, IPI with Neurl1a PMID:22153079; IPI with Neurl1a (occurs in dendrite) PMID:22153079; IPI with Eef2 PMID:22157746; IPI with Pum2 PMID:22496444; 1 more
- Cplane1 (ciliogenesis and planar polarity effector 1): enables, IPI with Intu (has input Intu) PMID:27158779; IPI with Fuz (has input Fuz) PMID:27158779; IPI with Wdpcp (has input Wdpcp) PMID:27158779
- Cplane2: enables, IPI with Fuz PMID:35427153
- Cpne1: enables, IPI with Ccdc22 PMID:12522145
- Cpne4: enables, IPI with Ccdc22 PMID:12522145
- Cpne6: enables, IPI with Os9 PMID:10403379
- Cps1: enables, IPI with Sirt5 (occurs in mitochondrial matrix) PMID:19410549; IPI with UniProtKB:A0A509AGE2 PMID:34799567
- Cpsf6: enables, IPI with Ythdc1 PMID:29799838
- Cpt1a (carnitine palmitoyltransferase 1a, liver): enables, IPI with Ppara (has input Ppara) PMID:16271724; IPI with Rxra (has input Rxra) PMID:16271724
- Cr2: enables, IPI with C3 (has input C3) PMID:11728339
- Crb1: enables, IPI with Pals1, Upp1 (has input Pals1; has input Upp1) PMID:15316081; IPI with Mpdz (has input Mpdz) PMID:15316081
- Crb2: enables, IPI with Pals1 PMID:20399730; IPI with Poglut1 PMID:26496195
- Crct1 (cysteine-rich C-terminal 1): enables, IPI with Krtap4-6 (has input Krtap4-6) PMID:11591653
- Creb1: enables, IPI with Bsx (has input Bsx) PMID:17550780; IPI with Mecp2 (has input Mecp2) PMID:18511691; IPI with PR:P45481 (has input PR:P45481) PMID:21072211; IPI with Crebl2 PMID:21728997; 1 more
- Crebbp: contributes to, IPI with Msx1 PMID:10215616 | enables, IPI with UniProtKB:P29590-3 PMID:10610177; IPI with Cited1 PMID:10722728; IPI with UniProtKB:P88946 PMID:10733899; IPI with Msx3 (has input Msx3) PMID:11115394; 51 more
- Crebl2: enables, IPI with Creb1 PMID:21728997
- Crebzf (CREB/ATF bZIP transcription factor): enables, IPI with Esrrg PMID:19690166
- Crem: enables, IPI with Hdac1 PMID:17056544
- Crhr1: enables, IPI with Dlg3 (occurs in intracellular vesicle) PMID:26352593; IPI with Dlg4 (occurs in dendritic spine; occurs in intracellular vesicle) PMID:26352593; IPI with UniProtKB:Q62696 (occurs in intracellular vesicle) PMID:26352593
- Crhr2: enables, IPI with Ucn2 (has input Ucn2) PMID:15514029; IPI with UniProtKB:P55090 PMID:15514029
- Crip2: enables, IPI with Ptpn13 (has input Ptpn13) PMID:12839623
- Cripto: enables, IPI with UniProtKB:O13144 PMID:14966532; IPI with UniProtKB:Q9PW55 PMID:14966532; IPI with Gdf3 (has input Gdf3) PMID:16368929; IPI with Hspa5 (has input Hspa5) PMID:17991893
- Crk: enables, IPI with PR:Q8CIQ7 (has input PR:Q8CIQ7) PMID:10854253; IPI with Pxn (has input Pxn) PMID:14636584; IPI with Pxn (has input Pxn) PMID:14699151; IPI with Dab1 (has input Dab1) PMID:15062102; 6 more
- Crkl: enables, IPI with Rapgef1 (has input Rapgef1) PMID:12671687; IPI with Cblb (has input Cblb) PMID:12697763; IPI with UniProtKB:Q8NDW8 PMID:12697763; IPI with Dab1 (has input Dab1) PMID:15062102; 6 more
- Crlf2: enables, IPI with Tslp PMID:24632570
- Crocc: enables, IPI with Dnm1 (occurs in retina; has input Dnm1) PMID:23746204
- Crtac1: enables, IPI with Rtn4r (has input Rtn4r) PMID:21817055; IPI with Tenm4 PMID:39195260
- Crtam: enables, IPI with Scrib PMID:18329370
- Crtap: enables, ISS (has input P3h1; has input Ppib)
- Crtc1: enables, IPI with UniProtKB:P62258, UniProtKB:Q08209 PMID:30611118
- Crtc2: enables, IPI with Cop1 PMID:17805301; IPI with Atf6 PMID:19543265; IPI with UniProtKB:P18850 PMID:19543265; IPI with UniProtKB:P29994-1 PMID:22495310; 3 more
- Crtc3: enables, IPI with UniProtKB:P30153, UniProtKB:P62258, UniProtKB:P63151, UniProtKB:P67775 PMID:30611118
- Crx: enables, IPI with Atxn7 (has input Atxn7) PMID:14613968; IPI with Nr2e3 (has input Nr2e3) PMID:15689355
- Cry1: enables, IPI with Per2 PMID:11889036; IPI with Clock PMID:14701732; IPI with Per1 PMID:14701732; IPI with Per2 PMID:14701732; 76 more
- Cry2: enables, IPI with Clock PMID:14701732; IPI with Per1 PMID:14701732; IPI with Per2 PMID:14701732; IPI with Per3 PMID:14701732; 45 more
- Cryaa: enables, IPI with Casp6 (has input Casp6) PMID:16439475; IPI with Cryab (has input Cryab) PMID:18056999; IPI with Grifin (has input Grifin) PMID:19296714
- Cryab: enables, IPI with Stat3 (occurs in nucleus) PMID:15102471; IPI with Cryaa (has input Cryaa) PMID:18056999; IPI with Mip (has input Mip) PMID:18056999; IPI with UniProtKB:P07320 PMID:22289178; 1 more
- Crybb1: enables, IPI with UniProtKB:P23928 PMID:19071118
- Cse1l: enables, IPI with Rabl2 (occurs in testis; has input Rabl2) PMID:23055941
- Csf1: enables, IPI with Src PMID:16267818; IPI with Cldn11 (occurs in signaling receptor complex) PMID:16267818; IPI with Aar2 (occurs in signaling receptor complex) PMID:16267818; IPI with Dync1h1 (occurs in signaling receptor complex) PMID:16267818; 4 more
- Csf1r: enables, IPI with Thoc5 (has input Thoc5) PMID:10597251; IPI with Stap2 (has input Stap2) PMID:12540842; IPI with Csf1 PMID:19017797; IPI with Stap1 PMID:19100238; 4 more
- Csf2rb: enables, IPI with Fcer1g PMID:19098920; IPI with Itgb1 PMID:20802515; IPI with Kit PMID:21383156
- Csf3r: enables, IPI with Ptpn6 PMID:21029969; IPI with Ceacam1 PMID:21029969
- Csk: enables, IPI with Pag1 PMID:12612075; IPI with Cdh5 (has input Cdh5) PMID:15861137; IPI with Lrrk1 (has input Lrrk1) PMID:23526378; IPI with Pag1 PMID:26512138; 2 more
- Csnk1a1: enables, IPI with Sack1a PMID:35931121; IPI with Fam170a PMID:39868537
- Csnk1d: enables, IPI with Per1 PMID:19414593; IPI with Per2 PMID:19414593
- Csnk1e: enables, IPI with Per1 PMID:14701732; IPI with Per2 PMID:14701732; IPI with Dvl2 PMID:17244647; IPI with Per1 PMID:19414593; 10 more
- Csnk2a1: enables, IPI with Gsk3b (has input Gsk3b) PMID:12432063; IPI with Csnk2b (has input Csnk2b) PMID:15284227; IPI with Dusp6 (has input Dusp6) PMID:15284227; IPI with Csnk2b PMID:26562092; 1 more
- Csnk2a2: enables, IPI with Csnk2a2ip (has input Csnk2a2ip) PMID:19273531
- Csnk2a2ip: enables, IPI with Csnk2a2 (has input Csnk2a2) PMID:19273531
- Csnk2b: enables, IPI with PR:P11985 (has input PR:P11985) PMID:12849985; IPI with UniProtKB:P11985-2 PMID:12849985; IPI with Csnk2a1 (has input Csnk2a1) PMID:15284227; IPI with Cry1 PMID:26562092; 3 more
- Cspg4: enables, IPI with UniProtKB:P23819 PMID:12458226; IPI with Grip1 PMID:12458226; IPI with UniProtKB:Q9WTW1 PMID:12458226; IPI with Ston1 (has input Ston1) PMID:26437238
- Cspp1 (centrosome and spindle pole associated protein 1): enables, IPI with UniProtKB:Q3KR16 PMID:19129481; IPI with UniProtKB:Q9H8V3 PMID:19129481
- Csrp1: enables, IPI with Actn1 (has input Actn1) PMID:10926853
- Csrp2: enables, IPI with Glrx3 PMID:18258855
- Csrp3: enables, IPI with Ldhd PMID:12127981; IPI with Ppp3ca (has input Ppp3ca) PMID:15665106; IPI with Glrx3 PMID:18258855
- Ctbp1: enables, IPI with Hdac9 (has input Hdac9) PMID:11390982; IPI with UniProtKB:Q14526 (occurs in nucleus) PMID:12052894; IPI with UniProtKB:P48552 PMID:14736873; IPI with Wiz PMID:16702210; 5 more
- Ctbp2: enables, IPI with UniProtKB:Q03112 PMID:11328817; IPI with Zfpm1 (has input Zfpm1) PMID:11940669; IPI with PR:Q925H1 (has input PR:Q925H1) PMID:12444977; IPI with UniProtKB:P48552 PMID:14736873; 7 more
- Ctc1: enables, IPI with Stn1 PMID:19119139
- Ctcf: enables, IPI with Chd8 PMID:16949368; IPI with Llph PMID:26961175
- Ctcfl: enables, IPI with Prmt7 PMID:17048991
- Ctdnep1: enables, IPI with Dvl2 (has input Dvl2) PMID:23469192
- Ctdp1: enables, IPI with PR:O08740 (has input PR:O08740) PMID:15226435
- Ctdsp1: enables, IPI with UniProtKB:Q9GZU7 PMID:14743429
- Ctf2: enables, IPI with UniProtKB:Q99523 PMID:20584990
- Cth: enables, IPI with Gapdh PMID:19903941; IPI with Rela PMID:22244329
- Cthrc1: enables, IPI with PR:Q9Z138 (has input PR:Q9Z138) PMID:18606138
- Ctla2b (cytotoxic T lymphocyte-associated protein 2 beta): enables, IPI with Ctsl (has input Ctsl) PMID:14681235
- Ctnna1: enables, IPI with Ctnnb1 PMID:10882138; IPI with UniProtKB:O35889 PMID:10974003; IPI with Jup (has input Jup) PMID:14579029; IPI with Fmn1 (has input Fmn1) PMID:14647292; 3 more
- Ctnna3: enables, IPI with Ctnnb1 PMID:11590244; IPI with Pkp2 (has input Pkp2) PMID:17535849; IPI with Pkp1 (has input Pkp1) PMID:17535849; IPI with Ctnnb1 (has input Ctnnb1) PMID:17535849; 1 more
- Ctnnb1: enables, IPI with Axin1 (has input Axin1) PMID:10318824; IPI with UniProtKB:P49841 PMID:10481074; IPI with UniProtKB:F1MSG6 PMID:10873669; IPI with Ctnna1 PMID:10882138; 79 more
- Ctnnbip1: enables, IPI with Ctnnb1 (has input Ctnnb1) PMID:10898789
- Ctnnbl1: enables, IPI with Tcf7l2 (has input Tcf7l2) PMID:9488439; IPI with Tcf7l1 (has input Tcf7l1) PMID:9488439
- Ctnnd1 (catenin delta 1): enables, IPI with Zbtb33 PMID:10207085; IPI with Cdh2 (occurs in brain; has input Cdh2) PMID:15834408; IPI with Kifap3 (occurs in brain; has input Kifap3) PMID:15834408; IPI with Ctnnb1 (occurs in brain; has input Ctnnb1) PMID:15834408; 8 more
- Ctr9: contributes to, IPI with Phf5a PMID:27749823 | enables, IPI with Setd5 PMID:27864380; IPI with Blk (has input Blk) PMID:8636124
- Ctsa: enables, IPI with Neu1 (has input Neu1) PMID:9425240
- Ctsd (cathepsin D): enables, IPI with UniProtKB:P28799 PMID:28453791
- Ctsg (cathepsin G): enables, IPI with Apaf1 (has input Apaf1) PMID:12189154
- Ctsl: enables, IPI with Cd74 PMID:11483509; IPI with Cd74 PMID:12417635; IPI with Ctla2b (has input Ctla2b) PMID:14681235
- Cttn: enables, IPI with UniProtKB:P61157 PMID:11018051; IPI with Actr3 (occurs in ruffle membrane; occurs in lamellipodium) PMID:11018051; IPI with Dnm2 PMID:11018064; IPI with UniProtKB:P61157 PMID:11231575; 24 more
- Cttnbp2: enables, IPI with Strn, Strn4, Mob4 PMID:23015759
- Cubn: enables, IPI with PR:P16110 (has input PR:P16110) PMID:11856751
- Cul1: enables, IPI with PR:Q9QZN0 (has input PR:Q9QZN0) PMID:12665572; IPI with Rbx1 (has input Rbx1) PMID:16880526; IPI with Skp1 (has input Skp1) PMID:16880526; IPI with PR:Q60584 (has input PR:Q60584) PMID:19398581; 3 more
- Cul2: enables, IPI with Vhl (has input Vhl) PMID:15601820; IPI with PR:P42859 (has input PR:P42859) PMID:17500595
- Cul3: enables, IPI with Cul5 (has input Cul5) PMID:22709582; IPI with Rabl2 (occurs in testis; has input Rabl2) PMID:23055941; IPI with Klhl40 (has input Klhl40) PMID:24361185; IPI with Bcl6 (has input Bcl6) PMID:24863065; 1 more
- Cul4a: enables, IPI with Cdkn1b (has input Cdkn1b) PMID:16467204; IPI with Rabl2 (occurs in testis; has input Rabl2) PMID:23055941; IPI with Sox2 PMID:30442713
- Cul4b: enables, IPI with Sox2 PMID:30442713
- Cul5: enables, IPI with Socs3 (has input Socs3) PMID:15601820; IPI with Cul3 (has input Cul3) PMID:22709582; IPI with Rabl2 (occurs in testis; has input Rabl2) PMID:23055941; IPI with Socs7 (has input Socs7) PMID:24210661
- Cul7: enables, IPI with Glmn PMID:12904573; IPI with Rbx1 (has input Rbx1) PMID:16880526; IPI with Fbxw8 (has input Fbxw8) PMID:16880526
- Cux1: enables, IPI with Satb2 PMID:30726206
- Cxadr: enables, IPI with Lnx2 (has input Lnx2) PMID:15979067; IPI with Lnx1 (occurs in sperm; has input Lnx1) PMID:16410001; IPI with Lnx2 (occurs in sperm; has input Lnx2) PMID:16410001; IPI with Jam3 (occurs in sperm; has input Jam3) PMID:16410001; 2 more
- Cxcl3: enables, IPI with Cxcr2 PMID:14764687
- Cxcr2: enables, IPI with Cxcl3 PMID:14764687
- Cxcr4: enables, IPI with Cd164 PMID:18227060; IPI with Wbp1l (has input Wbp1l) PMID:31845480
- Cxxc1: enables, IPI with Prdm9 PMID:27932493; IPI with Prdm9 PMID:30365547
- Cxxc4: enables, IPI with Tet3 (has input Tet3) PMID:23690950
- Cyb5r3: enables, IPI with Rabl2 (occurs in testis; has input Rabl2) PMID:23055941; IPI with Mtln PMID:30796188
- Cyb5r4: enables, IPI with Hpcal1 (has input Hpcal1) PMID:14739275; IPI with Hpca (has input Hpca) PMID:14739275
- Cyba: enables, IPI with Sh3pxd2a PMID:19755709; IPI with Gbp7 PMID:21551061; IPI with Cybb PMID:24739962
- Cybb: enables, IPI with Ncf2 PMID:21551061; IPI with Cyba PMID:24739962; IPI with Nrros PMID:24739962
- Cybc1: enables, IPI with P2rx7 PMID:31862710
- Cyc1 (cytochrome c-1): enables, IPI with Ngb (has input Ngb) PMID:22079573; IPI with Flvcr2 PMID:32973183
- Cyfip1: enables, IPI with Fmr1 PMID:11438699; IPI with Fmr1 PMID:18805096; IPI with Eif4e PMID:18805096; IPI with Myo16 PMID:21946561; 4 more
- Cyfip2: enables, IPI with Fmr1 PMID:11438699; IPI with Fxr1 PMID:11438699; IPI with UniProtKB:Q9WVR4 PMID:11438699; IPI with Tmem108 PMID:27605705; 1 more
- Cylc1: enables, IPI with Fam209 PMID:38573307; IPI with Fam209, Spaca1, Actl7a PMID:38573307; IPI with Spaca1 PMID:38573307; IPI with Actl7a PMID:38573307
- Cyld: enables, IPI with Lck (has input Lck) PMID:16501569; IPI with Bcl3 (occurs in perinuclear region of cytoplasm) PMID:16713561; IPI with Tuba1a PMID:19893491; IPI with Bcl3 (occurs in perinuclear region of cytoplasm) PMID:19893491; 2 more
- Cyren: enables, IPI with Xrcc6 PMID:30017584; IPI with Xrcc6, UniProtKB:P70388, Prkdc, Atm PMID:30017584; IPI with Xrcc5 PMID:30017584; IPI with UniProtKB:P70388 PMID:30017584; 6 more
- Cyrib: enables, IPI with Rabl2 (occurs in testis; has input Rabl2) PMID:23055941
- Cys1: enables, IPI with Ndn (has input Ndn) PMID:24349431
- Cysltr1: enables, IPI with Gpr17 PMID:19561298
- Cyth1: enables, IPI with Frmd4a (has input Frmd4a) PMID:20080746
- Cyth2: enables, IPI with Atp6v0a2 PMID:16415858; IPI with Bloc1s6 PMID:30151872
- Cyth3: enables, IPI with Tamalin (has input Tamalin) PMID:10828067; IPI with Frmd4b (has input Frmd4b) PMID:11445584
- D16Ertd472e: enables, IPI with Ccdc85b PMID:27404227
- D7Ertd443e: enables, IPI with Trp53 PMID:24240685
- Daam1: enables, IPI with UniProtKB:O15085-2 PMID:22632972
- Daam2: enables, IPI with Dvl3 PMID:22227309
- Dab1: enables, IPI with App PMID:10460257; IPI with Aplp1 PMID:10460257; IPI with Lrp2 PMID:10827173; IPI with Lrp1 PMID:10827173; 12 more
- Dab2: enables, IPI with Unc13a (has input Unc13a) PMID:10488064; IPI with Pias2 PMID:11104669; IPI with UniProtKB:Q9I8D1 PMID:11967127; IPI with UniProtKB:Q9UM54 PMID:11967127; 19 more
- Dab2ip: enables, IPI with Dab1 (has input Dab1) PMID:12877983; IPI with Dab1 PMID:12877983; IPI with Traf2, Ern1 (occurs in lung microvascular endothelial cell) PMID:18281285
- Dach1: enables, IPI with Ube2i (has input Ube2i) PMID:11025202; IPI with UniProtKB:Q60974 PMID:12130660
- Dact1: enables, IPI with UniProtKB:P51142 PMID:11970895; IPI with Dvl1 PMID:14636582; IPI with Dvl1 PMID:19637179; IPI with Vangl2 (has input Vangl2) PMID:19701191; 6 more
- Dact2: enables, IPI with Dact3 PMID:21718540
- Dact3: enables, IPI with Dact2 PMID:21718540; IPI with Dact1 PMID:21718540
- Dag1 (dystroglycan 1): enables, IPI with UniProtKB:P11532 PMID:10355629; IPI with Dag1 (has input Dag1) PMID:10988290; IPI with Drp2 (has input Drp2) PMID:11430802; IPI with Lama1 (has input Lama1) PMID:11798066; 4 more
- Dagla (diacylglycerol lipase, alpha): enables, IPI with UniProtKB:O88801 PMID:17584991; IPI with UniProtKB:Q9Z214 PMID:17584991
- Dapk1 (death associated protein kinase 1): enables, IPI with Itprip (has input Itprip) PMID:20053891; IPI with Grin2b PMID:20141836
- Dapk3: enables, IPI with Daxx PMID:12917339; IPI with Atf4 PMID:12917339; IPI with Pawr PMID:12917339; IPI with Stat3 (occurs in nucleus) PMID:16219639; 3 more
- Daxx: enables, IPI with UniProtKB:P29590 PMID:10684855; IPI with Fas PMID:11483955; IPI with UniProtKB:P45481 PMID:11799127; IPI with Pax5 PMID:11799127; 9 more
- Dazap2: enables, IPI with Sox6 (has input Sox6) PMID:14530442
- Dazl: enables, IPI with UniProtKB:P20965 PMID:16001084; IPI with Dync1i1 PMID:16946704; IPI with Dynll1 PMID:16946704; IPI with Spag6l (has input Spag6l) PMID:31146259
- Dbn1: enables, IPI with Gja1 (occurs in brain; has input Gja1) PMID:15084279; IPI with Rufy3 PMID:24720729
- Dbndd2 (dysbindin domain containing 2): enables, IPI with Atp1b1 PMID:18096156
- Dbnl (drebrin-like): enables, IPI with Fgd1 (has input Fgd1) PMID:12913069; IPI with Fgd1 PMID:12913069; IPI with Ankrd54 (has input Ankrd54) PMID:19064729
- Dcaf13: enables, IPI with Ddb1 PMID:30111536
- Dcaf5: enables, IPI with Sox2 PMID:30442713; IPI with L3mbtl3 PMID:30442713
- Dcaf8: enables, IPI with UniProtKB:Q38HM4 PMID:31391242
- Dcc: enables, IPI with Maz (has input Maz) PMID:11527412; IPI with UniProtKB:P56270 PMID:11527412; IPI with UniProtKB:P56671 (occurs in dendrite cytoplasm) PMID:11527412; IPI with Dscam PMID:18585357; 1 more
- Dclk3: enables, IPI with UniProtKB:O75528 PMID:29534157
- Dclre1b: enables, IPI with Terf2 PMID:20619712
- Dcp1b: enables, IPI with Traf3ip2 (part of protein localization to nucleus; part of cellular response to interleukin-17; part of protein localization to P-body) PMID:29563620
- Dcst1: enables, IPI with Dcst2 PMID:35393517
- Dcst2: enables, IPI with Dcst1 PMID:35393517
- Dctn1: enables, IPI with Dst PMID:14581450; IPI with Hap1 (has input Hap1) PMID:15242649; IPI with PR:P42859 (has input PR:P42859) PMID:15242649; IPI with Cep290 PMID:16632484; 9 more
- Dctn2: enables, IPI with Bicd2 (has input Bicd2) PMID:11483508; IPI with Bicd2 PMID:22956769
- Dcx: enables, IPI with Ppp1r9b (has input Ppp1r9b) PMID:14550532; IPI with UniProtKB:Q96M94 PMID:33199366
- Dcxr: enables, IPI with Dcxr (has input Dcxr) PMID:11882650
- Ddb1 (damage specific DNA binding protein 1): enables, IPI with Trpm7 PMID:24855944; IPI with Clock PMID:26323038; IPI with Cry1 PMID:27123980; IPI with Cry2 PMID:27123980; 2 more
- Ddi2: enables, IPI with Yrdc (has input Yrdc) PMID:16024787
- Ddit3: enables, IPI with Rps3a1 PMID:10713066; IPI with Hdac1 PMID:22242125; IPI with Atf4 PMID:23624402
- Ddo: enables, IPI with Ddo PMID:32553892
- Ddrgk1: enables, IPI with Hspa5 PMID:21494687; IPI with Ufm1 PMID:21494687
- Ddx1: enables, IPI with Phf5a PMID:18758164; IPI with Ddx21 (has input Ddx21) PMID:21703541
- Ddx17: enables, IPI with Yap1 PMID:24581491; IPI with Hnrnph1 PMID:24910439
- Ddx20: enables, IPI with Etv3 (has input Etv3) PMID:12007404; IPI with Foxl2 (has input Foxl2) PMID:16153597; IPI with UniProtKB:P58012 PMID:16153597
- Ddx21: enables, IPI with Dhx36 (has input Dhx36) PMID:21703541; IPI with Ddx1 (has input Ddx1) PMID:21703541; IPI with Ticam1 PMID:21703541; IPI with Dhx36 PMID:21703541; 1 more
- Ddx3x: enables, IPI with UniProtKB:Q9UHD2 PMID:18583960; IPI with Nlrp3 PMID:31511697
- Ddx4: enables, IPI with Ranbp9 (has input Ranbp9) PMID:14648869; IPI with UniProtKB:Q9UPY3-1 PMID:16477042; IPI with Mael PMID:16787967; IPI with Tdrd7 (has input Tdrd7) PMID:17141210; 7 more
- Ddx41: enables, IPI with Sting1 (has input Sting1) PMID:21892174; IPI with Sting1 PMID:21892174; IPI with Sting1 PMID:23142775; IPI with UniProtKB:Q62191 (occurs in cytoplasm) PMID:23222971
- Ddx5: enables, IPI with UniProtKB:Q63014 PMID:11279182; IPI with Smad3 (has input Smad3) PMID:15464984; IPI with Nupr1 (has input Nupr1) PMID:19723804; IPI with Brdt PMID:22570411; 3 more
- Ddx60: enables, IPI with Rigi (has input Rigi) PMID:21791617; IPI with Ifih1 (has input Ifih1) PMID:21791617; IPI with Exosc4 (has input Exosc4) PMID:21791617; IPI with Exosc1 (has input Exosc1) PMID:21791617
- Deaf1: enables, IPI with Mecp2 PMID:29636529; IPI with Lmo2 (has input Lmo2) PMID:9860983; IPI with Lmo4 (has input Lmo4) PMID:9860983
- Dedd: enables, IPI with Ccnd3 (has input Ccnd3) PMID:21135503; IPI with Cdk4 (has input Cdk4) PMID:21135503; IPI with Cdk6 (has input Cdk6) PMID:21135503; IPI with UniProtKB:Q13158 PMID:9774341; 1 more
- Def6: enables, IPI with UniProtKB:Q61738-6 PMID:17403664
- Def8: enables, IPI with Plekhm1 PMID:27777970
- Defa31: enables, IPI with Defa-rs4 (occurs in intestine; has input Defa-rs4) PMID:15235601
- Defb4: enables, IPI with Ccr6 PMID:20068036
- Dennd1a: enables, IPI with Ap2a2 (occurs in brain; has input Ap2a2) PMID:17182770; IPI with Sh3gl2 PMID:17182770; IPI with Itsn1 PMID:17182770
- Dennd5a: enables, IPI with UniProtKB:P20340 PMID:19141279; IPI with UniProtKB:P20340-1 PMID:19141279
- Derl1: enables, IPI with Dnajb9 PMID:22267725; IPI with Ccdc47 PMID:25009997
- Derl2: enables, IPI with Ccdc47 PMID:25009997
- Des: enables, IPI with UniProtKB:Q13496 (occurs in intermediate filament) PMID:21135508; IPI with Mtm1 (occurs in Z disc; occurs in sarcolemma) PMID:21135508; IPI with Plec PMID:24940650; IPI with Asb2 PMID:26343497; 2 more
- Desi1: enables, IPI with Zbtb46 PMID:22370726
- Deup1 (deuterosome assembly protein 1): enables, IPI with Cep152 PMID:24240477
- Dffa: enables, IPI with Dffb PMID:14557248; IPI with Dffb PMID:22727028
- Dffb: enables, IPI with Dffa PMID:14557248; IPI with Vps28 (occurs in nucleus) PMID:14557248; IPI with UniProtKB:O00273 PMID:15572351; IPI with UniProtKB:O00273 PMID:22727028; 1 more
- Dgkz: enables, IPI with Rb1 PMID:16286473; IPI with Irs1 PMID:27739494; IPI with UniProtKB:P35570 PMID:27739494
- Dhh: enables, IPI with Hhip (has input Hhip) PMID:10050855
- Dhrs7b: enables, IPI with Ppara PMID:28930673; IPI with Pparg PMID:28930673; IPI with Kpnb1 PMID:28930673; IPI with Gpat3 (occurs in adipocyte) PMID:28930673
- Dhx15: enables, IPI with Tfip11 PMID:19165350; IPI with Nlrp6 PMID:26494172; IPI with Gpatch8 PMID:38688280
- Dhx33 (DEAH-box helicase 33): enables, IPI with Mavs PMID:24037184
- Dhx36: enables, IPI with Hdac4 PMID:21590736; IPI with Ddx21 (has input Ddx21) PMID:21703541; IPI with Ddx21 PMID:21703541
- Dhx9 (DExH-box helicase 9): enables, IPI with UniProtKB:Q62520 PMID:18068128; IPI with Per2 (has input Per2) PMID:22767893; IPI with PR:Q61656 (has input PR:Q61656) PMID:22767893; IPI with Adar PMID:28355180
- Diablo: enables, IPI with Septin4, Arel1, Htra2 PMID:23479728
- Diaph1: enables, IPI with Baiap2 PMID:10814512; IPI with UniProtKB:P46940 PMID:17620407; IPI with Ncdn PMID:18572016; IPI with Scai PMID:19350017; 4 more
- Diaph2: enables, IPI with Inf2 PMID:21278336
- Diaph3: enables, IPI with Hdac6 PMID:15976449; IPI with Abi1 PMID:18044991; IPI with Rac1 PMID:18264091; IPI with Rac2 PMID:18264091; 7 more
- Dicer1: enables, IPI with Piwil1 PMID:16938833; IPI with Tarbp2 PMID:17452327
- Dip2a: enables, IPI with Shank3 PMID:31600191; IPI with Cttn PMID:31600191
- Dipk1a: enables, IPI with Trip13 (has input Trip13) PMID:11591653
- Dis3l2: enables, IPI with Lin28a PMID:23594738
